# pH reduction

Organism: Homo sapiens
Source: miEAA, miRPathDB GO Biological process mature

microRNAs (10):
hsa-miR-454-3p, hsa-miR-130b-3p, hsa-miR-301b-3p, hsa-miR-200b-3p, hsa-miR-200c-3p, hsa-miR-3666, hsa-miR-130a-3p, hsa-miR-301a-3p, hsa-miR-4295, hsa-miR-429
